Organism: Mus musculus
Source: miEAA, GO Annotations indirect mature

microRNAs (57):
- mmu-miR-425-5p
- mmu-miR-495-3p
- mmu-miR-27a-3p
- mmu-miR-467g
- mmu-miR-10b-5p
- mmu-miR-758-3p
- mmu-miR-99b-5p
- mmu-miR-344e-3p
- mmu-miR-466n-3p
- mmu-miR-760-5p
- mmu-miR-1960
- mmu-miR-15a-5p
- mmu-miR-297a-5p
- mmu-miR-339-5p
- mmu-miR-511-3p
- mmu-miR-30e-5p
- mmu-miR-329-3p
- mmu-miR-466d-3p
- mmu-miR-669m-3p
- mmu-miR-466i-3p
- mmu-miR-1264-3p
- mmu-miR-677-5p
- mmu-miR-181a-5p
- mmu-miR-124-3p
- mmu-miR-340-5p
- mmu-miR-152-3p
- mmu-miR-377-3p
- mmu-miR-99a-5p
- mmu-miR-290a-5p
- mmu-miR-1894-5p
- mmu-miR-16-5p
- mmu-miR-706
- mmu-miR-219a-5p
- mmu-miR-3065-5p
- mmu-miR-34b-5p
- mmu-miR-100-5p
- mmu-miR-223-3p
- mmu-miR-292a-5p
- mmu-miR-335-3p
- mmu-miR-148a-3p
- mmu-miR-466a-3p
- mmu-miR-466f-3p
- mmu-miR-466l-3p
- mmu-miR-344d-3p
- mmu-miR-10a-5p
- mmu-miR-410-3p
- mmu-miR-3082-5p
- mmu-miR-17-5p
- mmu-miR-342-3p
- mmu-miR-362-3p
- mmu-miR-362-5p
- mmu-miR-7b-5p
- mmu-miR-297b-3p
- mmu-miR-1192
- mmu-miR-148b-3p
- mmu-miR-466e-3p
- mmu-miR-301b-3p

microRNA set: platelet aggregation (GO:0070527)
